daf-16 (Forkhead box protein O) (part 1 of 4)
Caenorhabditis elegans, GTRD 18.06

Method: at least one ChIP-seq meta-cluster of the factor in the promoter, -1000 to +100 bp from the transcription start site

Bound genes (9546):
21ur-10002, 21ur-10010, 21ur-10079, 21ur-10085, 21ur-1012, 21ur-10121, 21ur-10147, 21ur-10155, 21ur-10205, 21ur-10208, 21ur-10219, 21ur-10250, 21ur-10270, 21ur-10279, 21ur-10289, 21ur-10291, 21ur-10311, 21ur-10346, 21ur-1035, 21ur-10364, 21ur-10367, 21ur-10400, 21ur-1041, 21ur-10411, 21ur-10431,
21ur-10433, 21ur-10450, 21ur-10456, 21ur-10477, 21ur-10510, 21ur-10524, 21ur-10530, 21ur-10538, 21ur-10547, 21ur-1055, 21ur-1058, 21ur-10581, 21ur-10600, 21ur-10611, 21ur-10612, 21ur-10615, 21ur-10648, 21ur-10649, 21ur-1067, 21ur-10679, 21ur-10710, 21ur-10734, 21ur-10753, 21ur-10803, 21ur-10811,
21ur-10851, 21ur-10862, 21ur-1087, 21ur-10890, 21ur-10901, 21ur-10927, 21ur-10941, 21ur-10957, 21ur-10979, 21ur-10994, 21ur-11002, 21ur-11004, 21ur-11063, 21ur-11069, 21ur-11083, 21ur-11090, 21ur-11124, 21ur-11143, 21ur-11152, 21ur-11168, 21ur-11187, 21ur-11205, 21ur-11228, 21ur-11245, 21ur-11261,
21ur-11263, 21ur-11274, 21ur-11300, 21ur-11313, 21ur-11340, 21ur-11355, 21ur-11359, 21ur-11363, 21ur-11384, 21ur-1139, 21ur-11392, 21ur-11395, 21ur-11396, 21ur-11419, 21ur-11431, 21ur-11432, 21ur-11442, 21ur-11465, 21ur-11474, 21ur-11480, 21ur-11493, 21ur-11510, 21ur-11542, 21ur-11543, 21ur-11557,
21ur-11559, 21ur-11572, 21ur-11585, 21ur-11589, 21ur-11598, 21ur-11604, 21ur-11631, 21ur-11634, 21ur-11678, 21ur-11689, 21ur-11705, 21ur-11734, 21ur-11773, 21ur-11780, 21ur-11781, 21ur-11799, 21ur-11828, 21ur-11836, 21ur-11848, 21ur-11893, 21ur-11939, 21ur-11955, 21ur-11966, 21ur-11970, 21ur-11979,
21ur-11992, 21ur-12000, 21ur-12013, 21ur-12032, 21ur-12033, 21ur-12080, 21ur-12103, 21ur-12119, 21ur-12120, 21ur-12138, 21ur-12205, 21ur-12215, 21ur-12218, 21ur-12224, 21ur-12251, 21ur-12279, 21ur-12293, 21ur-12302, 21ur-12308, 21ur-1232, 21ur-1233, 21ur-12331, 21ur-12333, 21ur-12345, 21ur-12360,
21ur-12369, 21ur-12373, 21ur-12378, 21ur-12380, 21ur-12386, 21ur-12400, 21ur-1241, 21ur-1242, 21ur-12422, 21ur-12444, 21ur-12452, 21ur-12454, 21ur-12455, 21ur-12464, 21ur-12468, 21ur-1247, 21ur-12485, 21ur-12496, 21ur-12499, 21ur-12530, 21ur-12537, 21ur-1258, 21ur-126, 21ur-1261, 21ur-12641,
21ur-12657, 21ur-12660, 21ur-12668, 21ur-12695, 21ur-12705, 21ur-12719, 21ur-12725, 21ur-12729, 21ur-12740, 21ur-12748, 21ur-12756, 21ur-12759, 21ur-12793, 21ur-12794, 21ur-12798, 21ur-12807, 21ur-12852, 21ur-12859, 21ur-12881, 21ur-12894, 21ur-12911, 21ur-12914, 21ur-12945, 21ur-12950, 21ur-12952,
21ur-12960, 21ur-12970, 21ur-12980, 21ur-12994, 21ur-12998, 21ur-13, 21ur-1301, 21ur-13011, 21ur-13027, 21ur-13029, 21ur-13030, 21ur-13033, 21ur-13039, 21ur-13046, 21ur-13081, 21ur-13112, 21ur-13120, 21ur-13138, 21ur-13140, 21ur-13151, 21ur-13153, 21ur-13163, 21ur-13186, 21ur-13200, 21ur-13201,
21ur-13202, 21ur-13226, 21ur-13227, 21ur-13241, 21ur-13253, 21ur-13256, 21ur-13262, 21ur-13268, 21ur-13274, 21ur-1328, 21ur-13284, 21ur-13318, 21ur-13331, 21ur-13358, 21ur-13371, 21ur-13377, 21ur-13379, 21ur-13383, 21ur-13391, 21ur-13424, 21ur-13429, 21ur-13444, 21ur-13449, 21ur-13467, 21ur-13480,
21ur-13514, 21ur-13525, 21ur-13528, 21ur-13533, 21ur-13539, 21ur-13544, 21ur-13550, 21ur-13561, 21ur-13568, 21ur-1357, 21ur-1359, 21ur-13612, 21ur-13616, 21ur-13651, 21ur-13673, 21ur-1368, 21ur-13698, 21ur-13704, 21ur-13723, 21ur-13726, 21ur-13738, 21ur-13751, 21ur-13755, 21ur-13770, 21ur-13790,
21ur-13795, 21ur-138, 21ur-13802, 21ur-13816, 21ur-13846, 21ur-13847, 21ur-13854, 21ur-13858, 21ur-1387, 21ur-13871, 21ur-13885, 21ur-13939, 21ur-13946, 21ur-13960, 21ur-13979, 21ur-140, 21ur-14006, 21ur-14023, 21ur-14025, 21ur-14027, 21ur-14033, 21ur-14054, 21ur-14079, 21ur-14085, 21ur-14097,
21ur-14129, 21ur-14135, 21ur-14151, 21ur-14183, 21ur-14200, 21ur-14211, 21ur-14218, 21ur-14251, 21ur-14252, 21ur-14279, 21ur-14287, 21ur-14295, 21ur-14312, 21ur-14318, 21ur-14321, 21ur-14338, 21ur-14349, 21ur-14378, 21ur-14386, 21ur-14419, 21ur-14454, 21ur-14460, 21ur-14482, 21ur-14492, 21ur-14503,
21ur-14513, 21ur-14557, 21ur-14585, 21ur-14586, 21ur-14590, 21ur-14618, 21ur-14622, 21ur-14646, 21ur-14662, 21ur-14665, 21ur-14672, 21ur-14677, 21ur-14678, 21ur-14693, 21ur-14704, 21ur-14718, 21ur-14724, 21ur-14736, 21ur-14738, 21ur-14751, 21ur-14753, 21ur-14757, 21ur-14768, 21ur-14776, 21ur-14788,
21ur-14806, 21ur-14829, 21ur-14843, 21ur-14854, 21ur-14855, 21ur-14864, 21ur-14870, 21ur-14903, 21ur-14906, 21ur-14922, 21ur-14926, 21ur-14930, 21ur-14944, 21ur-14949, 21ur-14961, 21ur-14978, 21ur-150, 21ur-15000, 21ur-15001, 21ur-15005, 21ur-15008, 21ur-15024, 21ur-15028, 21ur-15047, 21ur-15048,
21ur-15060, 21ur-15062, 21ur-15064, 21ur-15068, 21ur-15082, 21ur-15083, 21ur-15099, 21ur-15103, 21ur-15127, 21ur-15143, 21ur-15151, 21ur-15154, 21ur-15167, 21ur-15174, 21ur-15178, 21ur-15186, 21ur-15194, 21ur-15210, 21ur-15229, 21ur-15242, 21ur-15245, 21ur-1525, 21ur-15256, 21ur-15257, 21ur-15276,
21ur-15283, 21ur-15293, 21ur-15295, 21ur-15302, 21ur-15304, 21ur-15328, 21ur-15343, 21ur-15353, 21ur-15374, 21ur-15384, 21ur-15385, 21ur-15386, 21ur-15409, 21ur-15414, 21ur-15418, 21ur-15419, 21ur-15423, 21ur-15428, 21ur-15452, 21ur-15461, 21ur-15466, 21ur-15474, 21ur-15476, 21ur-15490, 21ur-15491,
21ur-15511, 21ur-15513, 21ur-15532, 21ur-15539, 21ur-15595, 21ur-156, 21ur-15618, 21ur-15622, 21ur-15640, 21ur-15670, 21ur-15674, 21ur-15676, 21ur-1572, 21ur-1580, 21ur-1581, 21ur-1591, 21ur-1645, 21ur-1655, 21ur-1661, 21ur-1663, 21ur-1681, 21ur-1694, 21ur-1722, 21ur-1735, 21ur-1784,
21ur-1796, 21ur-1815, 21ur-1853, 21ur-1865, 21ur-1867, 21ur-1880, 21ur-189, 21ur-1890, 21ur-1908, 21ur-192, 21ur-1931, 21ur-1984, 21ur-1996, 21ur-2031, 21ur-2040, 21ur-206, 21ur-2063, 21ur-2072, 21ur-2132, 21ur-2138, 21ur-2148, 21ur-2168, 21ur-2177, 21ur-220, 21ur-2216,
21ur-2221, 21ur-2236, 21ur-2237, 21ur-2239, 21ur-2241, 21ur-2256, 21ur-2296, 21ur-2298, 21ur-2321, 21ur-2322, 21ur-2323, 21ur-2361, 21ur-2369, 21ur-2397, 21ur-2427, 21ur-2459, 21ur-2462, 21ur-2469, 21ur-2470, 21ur-2480, 21ur-2485, 21ur-25, 21ur-2546, 21ur-2599, 21ur-2607,
21ur-2670, 21ur-2674, 21ur-270, 21ur-2722, 21ur-2740, 21ur-2749, 21ur-2764, 21ur-2771, 21ur-2781, 21ur-2786, 21ur-2808, 21ur-2829, 21ur-2841, 21ur-2842, 21ur-2888, 21ur-2893, 21ur-2972, 21ur-2987, 21ur-3019, 21ur-3044, 21ur-3045, 21ur-3069, 21ur-3147, 21ur-3150, 21ur-3159,
21ur-3160, 21ur-3210, 21ur-3217, 21ur-3242, 21ur-3250, 21ur-3255, 21ur-3285, 21ur-3341, 21ur-3359, 21ur-3369, 21ur-3388, 21ur-3402, 21ur-3426, 21ur-3479, 21ur-3482, 21ur-3499, 21ur-3500, 21ur-3510, 21ur-3542, 21ur-356, 21ur-3590, 21ur-360, 21ur-3625, 21ur-3660, 21ur-3685,
21ur-3718, 21ur-3722, 21ur-3741, 21ur-3758, 21ur-3785, 21ur-3796, 21ur-381, 21ur-3824, 21ur-3826, 21ur-3838, 21ur-385, 21ur-3853, 21ur-3864, 21ur-3868, 21ur-3901, 21ur-3912, 21ur-3931, 21ur-3947, 21ur-3959, 21ur-3962, 21ur-3987, 21ur-3993, 21ur-3995, 21ur-4010, 21ur-4011,
21ur-404, 21ur-4071, 21ur-409, 21ur-4099, 21ur-4100, 21ur-4109, 21ur-4138, 21ur-4144, 21ur-4172, 21ur-4180, 21ur-4194, 21ur-4199, 21ur-4224, 21ur-4225, 21ur-4285, 21ur-4291, 21ur-434, 21ur-4340, 21ur-4363, 21ur-4371, 21ur-4388, 21ur-4397, 21ur-4409, 21ur-441, 21ur-4440,
21ur-447, 21ur-4511, 21ur-4553, 21ur-4564, 21ur-4604, 21ur-4612, 21ur-4615, 21ur-4616, 21ur-4621, 21ur-4641, 21ur-4645, 21ur-4681, 21ur-4713, 21ur-4721, 21ur-4752, 21ur-4757, 21ur-4841, 21ur-4887, 21ur-4914, 21ur-4917, 21ur-4971, 21ur-4977, 21ur-4995, 21ur-5, 21ur-5007,
21ur-501, 21ur-5022, 21ur-5024, 21ur-5035, 21ur-5044, 21ur-506, 21ur-5104, 21ur-5114, 21ur-5146, 21ur-5153, 21ur-5156, 21ur-5218, 21ur-5229, 21ur-5251, 21ur-5252, 21ur-5253, 21ur-5279, 21ur-5309, 21ur-5333, 21ur-5354, 21ur-5356, 21ur-5375, 21ur-5389, 21ur-5406, 21ur-5425,
21ur-5470, 21ur-5517, 21ur-5528, 21ur-5535, 21ur-5541, 21ur-5550, 21ur-5560, 21ur-5608, 21ur-5629, 21ur-5639, 21ur-5661, 21ur-5714, 21ur-5716, 21ur-5733, 21ur-5743, 21ur-5767, 21ur-5791, 21ur-5825, 21ur-5852, 21ur-5858, 21ur-5867, 21ur-5871, 21ur-5873, 21ur-5888, 21ur-592,
21ur-5956, 21ur-5959, 21ur-5998, 21ur-6015, 21ur-6044, 21ur-6053, 21ur-6071, 21ur-6072, 21ur-6078, 21ur-6081, 21ur-6093, 21ur-6138, 21ur-6144, 21ur-617, 21ur-6185, 21ur-62, 21ur-6245, 21ur-6250, 21ur-6252, 21ur-6253, 21ur-6261, 21ur-6263, 21ur-6270, 21ur-6279, 21ur-6294,
21ur-6356, 21ur-6379, 21ur-6393, 21ur-6396, 21ur-6404, 21ur-6423, 21ur-6459, 21ur-6465, 21ur-6489, 21ur-6496, 21ur-6499, 21ur-6510, 21ur-6515, 21ur-6521, 21ur-6522, 21ur-6544, 21ur-6561, 21ur-6599, 21ur-6602, 21ur-6614, 21ur-6618, 21ur-6650, 21ur-6651, 21ur-6657, 21ur-6658,
21ur-6659, 21ur-6661, 21ur-6674, 21ur-6681, 21ur-6689, 21ur-6692, 21ur-6715, 21ur-6721, 21ur-673, 21ur-6742, 21ur-6745, 21ur-6749, 21ur-6755, 21ur-6852, 21ur-6860, 21ur-6866, 21ur-6912, 21ur-6917, 21ur-6928, 21ur-6957, 21ur-6961, 21ur-6997, 21ur-7009, 21ur-7010, 21ur-703,
21ur-704, 21ur-7052, 21ur-7056, 21ur-7083, 21ur-7113, 21ur-7120, 21ur-7199, 21ur-7201, 21ur-7204, 21ur-7206, 21ur-7208, 21ur-7216, 21ur-7222, 21ur-723, 21ur-7233, 21ur-7234, 21ur-7280, 21ur-7288, 21ur-7303, 21ur-7304, 21ur-7318, 21ur-7327, 21ur-7330, 21ur-735, 21ur-7367,
21ur-7377, 21ur-7379, 21ur-7384, 21ur-7385, 21ur-7402, 21ur-7484, 21ur-7490, 21ur-7504, 21ur-7508, 21ur-7539, 21ur-7554, 21ur-7559, 21ur-7564, 21ur-7586, 21ur-7600, 21ur-7617, 21ur-7639, 21ur-7646, 21ur-7665, 21ur-7680, 21ur-7683, 21ur-7722, 21ur-7725, 21ur-7749, 21ur-7751,
21ur-7760, 21ur-7761, 21ur-7784, 21ur-7809, 21ur-781, 21ur-7810, 21ur-7825, 21ur-7851, 21ur-7860, 21ur-7899, 21ur-7907, 21ur-7910, 21ur-7917, 21ur-7948, 21ur-7955, 21ur-7967, 21ur-7980, 21ur-7991, 21ur-8003, 21ur-8015, 21ur-8016, 21ur-8085, 21ur-8089, 21ur-8090, 21ur-8099,
21ur-81, 21ur-8108, 21ur-8115, 21ur-8140, 21ur-8162, 21ur-8164, 21ur-8177, 21ur-8182, 21ur-8190, 21ur-8200, 21ur-8209, 21ur-8220, 21ur-8264, 21ur-8265, 21ur-8271, 21ur-8297, 21ur-8325, 21ur-8334, 21ur-8371, 21ur-8415, 21ur-844, 21ur-8450, 21ur-8451, 21ur-847, 21ur-8477,
21ur-8480, 21ur-8481, 21ur-8482, 21ur-8507, 21ur-8524, 21ur-8564, 21ur-8591, 21ur-8602, 21ur-8604, 21ur-8627, 21ur-863, 21ur-8646, 21ur-865, 21ur-8653, 21ur-8660, 21ur-8662, 21ur-8702, 21ur-8703, 21ur-8714, 21ur-8718, 21ur-874, 21ur-8761, 21ur-8764, 21ur-8766, 21ur-8792,
21ur-8796, 21ur-8802, 21ur-8832, 21ur-8835, 21ur-8837, 21ur-8844, 21ur-8851, 21ur-8859, 21ur-8870, 21ur-8879, 21ur-8889, 21ur-8899, 21ur-8907, 21ur-8911, 21ur-8954, 21ur-8961, 21ur-8973, 21ur-8976, 21ur-9015, 21ur-9016, 21ur-9021, 21ur-9042, 21ur-9058, 21ur-9076, 21ur-9094,
21ur-9098, 21ur-9109, 21ur-9114, 21ur-9134, 21ur-915, 21ur-9158, 21ur-9197, 21ur-9220, 21ur-9221, 21ur-9241, 21ur-9242, 21ur-9245, 21ur-926, 21ur-9275, 21ur-9277, 21ur-9309, 21ur-9312, 21ur-9313, 21ur-9319, 21ur-932, 21ur-9336, 21ur-934, 21ur-936, 21ur-9387, 21ur-9404,
21ur-941, 21ur-9413, 21ur-9418, 21ur-9425, 21ur-9427, 21ur-9431, 21ur-944, 21ur-9455, 21ur-9472, 21ur-9475, 21ur-9498, 21ur-9521, 21ur-9533, 21ur-9548, 21ur-9569, 21ur-9574, 21ur-9586, 21ur-9606, 21ur-9628, 21ur-9639, 21ur-9650, 21ur-9710, 21ur-9767, 21ur-9818, 21ur-982,
21ur-9826, 21ur-9910, 21ur-9930, 21ur-9934, 21ur-9975, 21ur-9987, 21ur-9999, 2L52.1, 2L52.2, 2RSSE.4, 2RSSE.8, aagr-1, aagr-2, aagr-3, aak-2, aakb-2, aakg-1, aakg-3, aakg-4, aakg-5, aars-1, aars-2, aat-1, aat-3, aat-4,
aat-7, abcf-1, abcf-2, abcf-3, abhd-12, abhd-3.1, abhd-3.2, abhd-5.1, abhd-5.2, abl-1, abtm-1, abts-1, abts-3, abu-5, acaa-2, acbp-1, acbp-3, acbp-6, acd-1, acdh-11, acdh-12, acdh-13, acdh-7, acdh-9, acds-10,
ace-4, acer-1, acin-1, acl-1, acl-11, acl-12, acl-14, acl-2, acl-5, acl-6, acl-7, acl-8, acly-1, aco-1, aco-2, acox-1.1, acox-1.2, acox-1.3, acox-1.4, acox-1.5, acox-1.6, acox-3, acp-5, acp-7, acs-1,
acs-10, acs-11, acs-12, acs-13, acs-14, acs-16, acs-17, acs-19, acs-2, acs-21, acs-22, acs-4, acs-7, act-1, act-2, act-3, act-4, act-5, acy-1, acy-3, ada-2, adah-1, adal-1, adbp-2, add-2,
adh-1, adh-5, adk-1, adm-2, adm-4, adr-1, ads-1, adsl-1, adt-2, aex-1, aex-4, aex-5, afmd-1, afmd-2, agef-1, agl-1, ags-3, agt-2, agxt-1, AH10.10, AH9.7, aha-1, ahcy-1, ahsa-1, ain-1,
aip-1, air-2, ajm-1, aka-1, akap-17A, akir-1, akt-1, akt-2, aldo-2, alfa-1, alg-1, alg-2, alg-5, algn-10, algn-13, algn-14, algn-5, algn-6, alh-1, alh-10, alh-11, alh-12, alh-2, alh-3, alh-4,
alh-5, alh-6, alh-8, alh-9, allo-1, alx-1, aly-2, aly-3, aman-2, ampd-1, amph-1, amt-1, amt-4, amx-3, anat-1, anc-1, angl-1, ani-1, anmt-1, anmt-2, anmt-3, anr-12, anr-20, anr-25, anr-43,
anr-44, anr-46, anr-57, anr-58, ant-1.1, ant-1.2, apa-2, apb-1, ape-1, apl-1, apm-3, apr-1, aprt-1, aps-1, aps-2, aps-3, apx-1, apy-1, aqp-1, aqp-10, aqp-11, aqp-2, aqp-7, aqp-9, ard-1,
arf-1, arf-6, argn-1, ari-1.1, ari-1.2, ari-2, arid-1, arl-8, arp-1, arp-11, arrd-11, arrd-14, arrd-18, arrd-19, arrd-20, arrd-21, arrd-22, arrd-4, arrd-7, arrd-8, arv-1, arx-2, arx-3, arx-4, arx-5,
asah-1, asah-2, asb-2, asd-1, asd-2, asg-2, ash-2, asic-2, asm-2, asm-3, asna-2, asns-2, asp-12, asp-13, asp-2, asp-4, asp-5, asp-8, asp-9, aspm-1, atad-3, atat-2, atf-4, atf-6, atf-7,
atfs-1, atg-13, atg-16.1, atg-18, atg-2, atg-3, atg-9, atgl-1, atgp-1, atic-1, atm-1, atn-1, atp-1, atp-2, atp-3, atp-5, attf-2, attf-3, atx-2, azin-1, B0001.3, B0034.10, B0034.7, B0035.13, B0035.15,
B0035.19, B0035.3, B0041.5, B0041.8, B0041.9, B0205.13, B0207.6, B0212.3, B0212.7, B0212.t1, B0228.1, B0228.6, B0228.7, B0228.t1, B0244.10, B0244.t1, B0244.t2, B0244.t3, B0250.15, B0250.19, B0272.3, B0272.4, B0280.19, B0280.20, B0280.21,
B0280.22, B0280.6, B0280.7, B0280.9, B0284.3, B0284.5, B0284.7, B0285.3, B0285.t1, B0302.5, B0303.4, B0303.7, B0310.1, B0310.11, B0310.7, B0310.9, B0334.12, B0334.17, B0334.18, B0336.12, B0348.10, B0350.73, B0350.76, B0350.80, B0350.83,
B0350.84, B0350.t1, B0361.11, B0361.13, B0361.3, B0361.9, B0365.10, B0379.1, B0379.10, B0379.11, B0379.13, B0379.6, B0379.7, B0379.9, B0393.10, B0393.12, B0393.9, B0395.10, B0395.3, B0395.8, B0395.t1, B0403.3, B0410.4, B0412.6, B0412.7,
B0414.10, B0416.7, B0416.9, B0432.10, B0457.2, B0457.6, B0462.1, B0462.5, B0491.11, B0491.6, B0491.t1, B0491.t2, B0495.11, B0495.18, B0495.21, B0495.5, B0495.7, B0495.9, B0507.13, B0507.2, B0507.3, B0511.12, B0511.17, B0513.4, B0523.6,
B0524.6, B0546.4, B0547.34, B0564.2, baf-1, bag-1, bar-1, bath-26, bath-36, bath-38, bath-39, bath-40, bath-42, bath-44, bath-46, bath-47, baz-2, bbln-1, bca-1, bcat-1, bcc-1, bckd-1A, bckd-1B, bcl-11, bcl-7,
bcmo-2, BE0003N10.5, BE10.7, bed-1, ben-1, best-14, best-18, bet-2, bgal-2, bigr-1, bir-1, bir-2, bli-6, blmp-1, blos-1, bltp-3B, bop-1, bpl-1, bra-1, bra-2, brc-1, brc-2, bre-1, bre-2, bre-4,
bris-1, btb-16, btb-17, btb-21, btb-9, btbd-10, btf-1, bub-1, bud-31, bus-19, bus-5, bus-6, C01A2.1, C01B10.45, C01B10.48, C01B10.9, C01B7.10, C01B7.12, C01B7.14, C01B7.8, C01B7.9, C01B9.1, C01B9.5, C01B9.6, C01C4.3,
C01C4.5, C01G10.10, C01G10.7, C01G10.9, C02B10.3, C02B10.72, C02B10.73, C02B4.10, C02B4.11, C02B4.13, C02B4.3, C02B4.9, C02B4.t1, C02B4.t2, C02B8.6, C02C6.11, C02C6.13, C02C6.5, C02C6.8, C02D4.10, C02D4.16, C02D4.8, C02D4.t1, C02D5.2, C02D5.4,
C02E7.17, C02E7.8, C02F12.5, C02F12.t1, C02F4.10, C02F4.12, C02F4.4, C02F4.9, C02F5.12, C02F5.15, C03A3.2, C03A3.7, C03A3.8, C03A3.t1, C03A7.13, C03B1.13, C03B1.14, C03B1.16, C03B1.5, C03B1.7, C03B8.3, C03D6.1, C03E10.8, C03F11.t1, C03G6.17,
C03H12.1, C04A11.5, C04A11.7, C04A11.t1, C04A2.10, C04A2.11, C04A2.16, C04A2.8, C04A2.9, C04A2.t1, C04C11.13, C04C11.16, C04C11.6, C04C11.8, C04C11.9, C04E7.t1, C04F12.16, C04F5.9, C04F6.8, C04G6.11, C04G6.12, C04G6.2, C05A9.3, C05B10.15, C05B10.18,
C05B10.19, C05B5.12, C05C10.2, C05C10.3, C05C12.4, C05C8.7, C05C9.t1, C05C9.t2, C05D11.13, C05D12.2, C05D2.12, C05D2.13, C05D2.16, C05D2.8, C05D9.10, C05D9.11, C05D9.3, C05E11.16, C05E11.3, C05E11.9, C05E4.16, C05E7.t3, C05G5.7, C05G6.t1, C05H8.3,
C05H8.4, C06A1.9, C06A12.17, C06A12.19, C06A12.3, C06A5.3, C06A6.14, C06A6.2, C06A6.4, C06A6.9, C06B3.6, C06B3.7, C06B8.14, C06B8.15, C06B8.2, C06B8.7, C06B8.t3, C06C3.11, C06C3.12, C06E2.12, C06E2.14, C06E4.16, C06E4.19, C06E4.20, C06E4.3,
C06E4.4, C06E4.6, C06E4.t1, C06E8.6, C06G1.11, C06G1.15, C06G1.7, C06G1.8, C06G1.t1, C06G1.t2, C06G1.t3, C06G1.t4, C06G3.3, C06G4.4, C06G4.7, C06G4.t1, C06H5.6, C06H5.8, C06H5.9, C07A12.18, C07A12.19, C07A12.9, C07A4.4, C07A4.5, C07A4.6,
C07A4.8, C07A9.14, C07A9.9, C07B5.2, C07B5.8, C07C7.3, C07D10.1, C07D8.5, C07D8.6, C07E3.14, C07E3.15, C07E3.3, C07G1.10, C07H4.1, C07H6.11, C07H6.15, C07H6.17, C07H6.2, C07H6.9, C08A9.3, C08B11.13, C08B6.10, C08B6.2, C08D8.3, C08D8.6,
C08E8.12, C08E8.4, C08F11.116, C08F11.13, C08F11.3, C08F8.13, C08F8.2, C08F8.9, C08G9.9, C08H9.15, C08H9.16, C09B7.2, C09B7.8, C09B8.11, C09B8.14, C09B8.18, C09B8.4, C09B8.8, C09D4.2, C09D8.13, C09D8.2, C09D8.7, C09E7.4, C09E7.7, C09E8.1,
C09F5.1, C09G1.2, C09G9.1, C09H10.11, C09H10.13, C09H10.20, C09H10.5, C10A4.10, C10A4.13, C10C5.4, C10C6.13, C10C6.8, C10E2.7, C10F3.15, C10F3.16, C10G11.12, C10G11.13, C10G11.6, C10G6.51, C10G8.8, C10G8.9, C10G8.t1, C10H11.11, C10H11.12, C11D2.4,
C11E4.11, C11E4.8, C11E4.t1, C11G10.1, C11G10.11, C11G10.3, C11G10.t1, C11G6.6, C12C8.5, C12C8.8, C12C8.t1, C12C8.t2, C12C8.t3, C12C8.t5, C12C8.t6, C12D12.1, C13B4.5, C13B4.t1, C13C4.12, C13C4.9, C13G3.7, C13G3.9, C14A11.14, C14A11.2, C14A11.9,
C14A4.6, C14B1.2, C14B1.3, C14B9.10, C14B9.12, C14B9.13, C14B9.14, C14B9.15, C14B9.2, C14B9.3, C14B9.t1, C14B9.t2, C14C10.8, C14C11.7, C14F11.11, C14F11.14, C14F11.15, C14F11.26, C14F11.29, C14F11.30, C14F11.31, C14F11.t1, C14F5.10, C14F5.11, C14H10.2,
C14H10.3, C14H10.6, C15A11.10, C15B12.1, C15B12.2, C15B12.4, C15B12.8, C15C6.3, C15C6.5, C15C6.t1, C15C7.11, C15C7.12, C15C7.13, C15C8.10, C15C8.7, C15F1.12, C15F1.14, C15F1.15, C15H11.11, C15H11.12, C15H11.16, C15H7.4, C15H7.6, C15H7.9, C15H9.2,
C15H9.4, C15H9.5, C15H9.9, C16A11.2, C16A3.11, C16A3.14, C16A3.6, C16B8.13, C16B8.3, C16B8.t1, C16B8.t2, C16B8.t3, C16C10.4, C16C2.10, C16C2.6, C16C2.7, C16C2.8, C16C2.9, C16C8.17, C16C8.24, C16C8.t1, C16C8.t2, C16D9.10, C16D9.11, C16D9.12,
C16D9.13, C16D9.14, C16D9.15, C16D9.4, C16D9.t2, C16D9.t3, C16E9.10, C16E9.11, C16E9.15, C16E9.2, C16E9.21, C16E9.22, C16H3.3, C16H3.6, C16H3.7, C16H3.t1, C17B7.15, C17B7.2, C17C3.1, C17C3.14, C17C3.15, C17C3.22, C17C3.23, C17C3.3, C17D12.15,
C17D12.8, C17D12.t1, C17D12.t2, C17E4.10, C17E4.16, C17E4.17, C17E4.18, C17E7.13, C17F4.7, C17G1.14, C17G1.9, C17G10.11, C17G10.14, C17G10.7, C17H11.2, C17H11.6, C17H11.8, C17H12.10, C17H12.11, C17H12.2, C17H12.31, C17H12.32, C17H12.34, C17H12.35, C17H12.37,
C17H12.5, C17H12.8, C18A11.13, C18A11.t1, C18A11.t2, C18A3.12, C18A3.14, C18B12.10, C18B12.11, C18B12.14, C18B12.4, C18B12.9, C18B2.4, C18B2.5, C18B2.8, C18C4.17, C18D11.3, C18D4.8, C18E3.3, C18E9.5, C18E9.9, C18F10.7, C18F3.11, C18F3.12, C18G1.1,
C18H7.16, C18H9.5, C23F12.4, C23F12.7, C23G10.7, C23H4.6, C24A11.11, C24A11.12, C24A11.13, C24A3.11, C24A3.12, C24A3.13, C24A3.14, C24A3.4, C24B5.4, C24B9.3, C24F3.2, C24F3.7, C24G6.10, C24G6.12, C24G6.8, C24H10.2, C24H11.11, C24H11.13, C24H11.2,
C24H11.t1, C24H12.4, C25A1.15, C25A1.17, C25A11.10, C25D7.18, C25E10.5, C25F6.1, C25F6.10, C25F6.11, C25F6.12, C25F6.13, C25F6.14, C25F6.15, C25F6.16, C25F6.17, C25F6.19, C25F6.22, C25F6.23, C25F6.29, C25F6.6, C25F6.9, C25F6.t4, C25F9.10, C25F9.11,
C25F9.16, C25F9.5, C25F9.6, C25F9.9, C26B2.12, C26B2.7, C26B9.1, C26B9.2, C26B9.3, C26B9.5, C26B9.9, C26C6.12, C26C6.13, C26C6.14, C26C6.9, C26D10.3, C26D10.4, C26E1.2, C26E1.7, C26E6.13, C26E6.14, C26E6.15, C26E6.16, C26F1.1, C26F1.13,
C26F1.14, C26F1.3, C26G2.11, C26G2.4, C26G2.7, C26G2.t1, C27A12.12, C27A12.4, C27A12.t1, C27A2.10, C27A2.t1, C27A7.5, C27C12.1, C27C12.4, C27D6.14, C27F2.7, C27F2.9, C27H5.2, C27H5.9, C27H6.11, C27H6.5, C28A5.10, C28A5.11, C28A5.7, C28A5.t1,
C28A5.t2, C28A5.t3, C28D4.10, C28G1.10, C28G1.2, C28G1.6, C28G1.8, C28G1.9, C28G1.t1, C28G1.t2, C28G1.t3, C28G1.t4, C28G1.t5, C28H8.14, C28H8.2, C29A12.1, C29E4.11, C29E4.12, C29E4.13, C29E6.10, C29E6.11, C29E6.12, C29E6.13, C29E6.9, C29F3.7,
C29F5.1, C29F5.11, C29F7.2, C29F7.3, C29F7.t2, C29F7.t3, C29F9.2, C29H12.2, C30B5.2, C30C11.14, C30E1.9, C30E1.t1, C30F12.2, C30F12.4, C30F12.5, C30F2.6, C30G12.2, C30G12.9, C30G4.4, C30H6.9, C31A11.13, C31C9.6, C31E10.5, C31E10.6, C31H2.10,
C31H2.13, C31H2.6, C31H5.4, C32A3.5, C32A3.7, C32A9.2, C32A9.4, C32A9.6, C32D5.16, C32D5.17, C32D5.18, C32D5.19, C32D5.7, C32D5.8, C32E12.4, C32F10.4, C32F10.8, C32H11.4, C33A11.2, C33A12.3, C33A12.4, C33B4.4, C33C12.1, C33D12.10, C33D9.3,
C33E10.11, C33G3.10, C33G3.12, C33G3.4, C33G3.t2, C34B4.11, C34B4.2, C34B4.9, C34B7.1, C34C12.2, C34C12.8, C34D1.4, C34D10.1, C34D10.3, C34D10.4, C34E10.10, C34E11.20, C34E11.4, C34E11.9, C34E7.5, C34E7.6, C34E7.7, C34E7.8, C34F11.10, C34F11.15,
C34F11.16, C34F11.17, C34F11.18, C34F6.11, C34F6.18, C34F6.7, C34G6.12, C34G6.13, C34H3.15, C34H3.21, C34H3.4, C35A11.4, C35B1.2, C35B1.5, C35B8.3, C35B8.6, C35C5.10, C35C5.16, C35C5.17, C35C5.9, C35E7.4, C36A4.11, C36A4.14, C36B1.16, C36B7.6,
C36E6.11, C36E6.2, C36E8.10, C36E8.11, C36F7.10, C36F7.19, C36F7.23, C36F7.24, C37A2.8, C37A2.t1, C37A5.3, C37C3.1, C37C3.16, C37C3.2, C37C3.9, C37H5.13, C37H5.15, C37H5.16, C37H5.5, C38C3.4, C38C6.9, C38C6.t1, C39D10.1, C39D10.14, C39D10.16,
C39D10.17, C39D10.t1, C39D10.t2, C39E9.12, C39E9.17, C39E9.8, C39F7.5, C39F7.7, C39H7.4, C40C9.6, C40C9.8, C40C9.t1, C40H1.11, C40H1.2, C40H1.7, C40H5.13, C40H5.14, C40H5.t1, C41C4.11, C41C4.15, C41C4.16, C41C4.9, C41D11.3, C41G11.14, C41G11.20,
C41G7.15, C41G7.8, C41H7.10, C41H7.2, C42D4.13, C42D4.17, C42D4.18, C42D8.1, C42D8.14, C42D8.16, C42D8.t1, C43G2.25, C43G2.26, C43G2.27, C43G2.30, C43G2.t1, C44B12.10, C44B12.9, C44B7.11, C44B7.15, C44B7.17, C44B7.t1, C44C1.1, C44C1.6, C44C10.11,
C44C11.3, C44C11.5, C44E12.1, C44E12.5, C44H4.12, C44H9.6, C45B11.7, C45B11.8, C45B11.9, C45B2.13, C45B2.16, C45B2.19, C45B2.6, C45B2.9, C45E1.6, C45E1.9, C45E5.1, C45G9.11, C45G9.2, C46C11.5, C46C2.11, C46C2.12, C46C2.2, C46C2.8, C46F11.4,
C46F11.8, C46F2.1, C46G7.1, C46G7.110, C46G7.111, C46G7.5, C46H11.2, C46H11.6, C47C12.8, C47D12.2, C47D2.4, C47E12.13, C47E8.11, C47E8.4, C47E8.t1, C47G2.22, C47G2.4, C47G2.6, C48B4.13, C48B4.3, C48C5.4, C48C5.6, C48C5.9, C48C5.t1, C48C5.t2
